Organism: Homo sapiens
Source: miEAA, NPInter mature

microRNAs (20):
hsa-miR-106a-3p, hsa-miR-106b-3p, hsa-miR-130a-3p, hsa-miR-130b-3p, hsa-miR-152-3p, hsa-miR-19b-1-5p, hsa-miR-20b-3p, hsa-miR-301a-3p, hsa-miR-301b-3p, hsa-miR-3065-3p, hsa-miR-3666, hsa-miR-409-5p, hsa-miR-4295, hsa-miR-454-3p, hsa-miR-493-5p, hsa-miR-519d-3p, hsa-miR-526b-3p, hsa-miR-7-2-3p, hsa-miR-93-3p, hsa-miR-933

microRNA set: RBCK1
